Relations of Homo sapiens WNT7B in curated interaction databases, through Pathway Commons

WNT7B interacts with AFM (IntAct) [PMID 26902720]; CASK (IntAct/BioGRID) [PMID 21988832]; CUL3 (IntAct/BioGRID) [PMID 21988832]; ELOC (IntAct/BioGRID) [PMID 21988832]; GPC3 (HPRD) [PMID 16227623]; HNRNPL (BioGRID) [PMID 28611215]; PORCN (HPRD) [PMID 10866835]; TOP3B (BioGRID) [PMID 35748872]; TRIM25 (BioGRID) [PMID 29117863]; WLS (IntAct) [PMID 22784633]; WNT4 (IntAct/BioGRID) [PMID 26186194, 28514442, 33961781]; WNT7A (IntAct/BioGRID) [PMID 28514442, 33961781].